Organism: Homo sapiens
Source: Enrichr library KEA 2015
Set type: substrates of a kinase
Resource: http://amp.pharm.mssm.edu/Enrichr

Genes (17):
BRCA1, CEBPA, CELF1, FOXM1, FOXO1, GATA4, PELP1, RASSF1, RB1, RBL1, RBL2, RUNX3, SMAD3, SOD2, TCF3, UBTF, WDR77

Gene list: CDK4
